Organism: Homo sapiens
Source: Probes & Drugs

Targets (4):
- RORC (RAR related orphan receptor C): biochemical pActivity 4.6
- TIMM10 (translocase of inner mitochondrial membrane 10): biochemical pActivity 5.0
- PIM1 (Pim-1 proto-oncogene, serine/threonine kinase): biochemical pActivity 5.36
- TIMM23 (translocase of inner mitochondrial membrane 23): biochemical pActivity 5.4

Compound: WAY-301464
